# LINE1 Retrotransposition in Neuron Development (Hypothesis)

Organism: Homo sapiens
Source: Enrichr library Elsevier Pathway Collection
Set type: genes taking part in a curated pathway
Resource: http://www.transgene.ru/disease-pathways/

Genes (13):
- ATM (ATM serine/threonine kinase)
- AXIN1 (axin 1)
- CTNNB1 (catenin beta 1)
- DVL1 (dishevelled segment polarity protein 1)
- FRAT1 (FRAT regulator of Wnt signaling pathway 1)
- GSK3B (glycogen synthase kinase 3 beta)
- HDAC1 (histone deacetylase 1)
- LEF1 (lymphoid enhancer binding factor 1)
- LRP6 (LDL receptor related protein 6)
- MBD1 (methyl-CpG binding domain protein 1)
- MECP2 (methyl-CpG binding protein 2)
- SOX2 (SRY-box transcription factor 2)
- WNT3A (Wnt family member 3A)
